Organism: Rattus norvegicus
Source: Gene Ontology annotations
Aspect: biological process
Evidence codes: ISO sequence orthology

Genes annotated directly: acts upstream of or within, ISO (6):
Mlh1, Msh2, Msh3, Msh6, Pms2, Ung

Further genes annotated to more specific terms (28):
Smc2, Cd40lg, Yy1, Rnf8, Hspd1, Cyren, Batf, Pcyt1a, Nbn, Foxp1, Rnf168, Sanbr, Swap70, Exo1, Prkdc, Smc4, Ercc1, Xrcc4, Ncaph, Lig4, Aicda, Exosc6, Nhej1, Nfkbiz, Exosc3,
Ccr6, Tcf3, Polb

GO term: somatic recombination of immunoglobulin gene segments
The process in which immunoglobulin genes are formed through recombination of the germline genetic elements, as known as immunoglobulin gene segments, within a single locus.
Identifier: GO:0016447
Synonyms: somatic recombination of antibody gene segments
Parent terms: is a somatic diversification of immune receptors via germline recombination within a single locus; is a somatic diversification of immunoglobulins
Child terms with annotated genes: somatic recombination of immunoglobulin genes involved in immune response (22); immunoglobulin V(D)J recombination (12)
